synaptic vesicle maturation
Gallus gallus, Gene Ontology annotations

Steps required to form an initiated synaptic vesicle into a fully formed and transmissible synaptic vesicle.

Identifier: GO:0016188
Parent terms: is a vesicle organization; is a developmental maturation
Child terms with annotated genes: synaptic vesicle lumen acidification (10)
Aspect: biological process
Evidence codes: IBA biological aspect of ancestor

Genes annotated directly (2):
- ZDHHC15 (zinc finger DHHC-type containing 15): involved in, IBA
- ZDHHC2 (zinc finger DHHC-type containing 2): involved in, IBA

Further genes annotated to more specific terms (10):
- ATP6AP2 (ATPase H+ transporting accessory protein 2)
- ATP6V0A1 (ATPase H+ transporting V0 subunit a1)
- ATP6V0A4 (ATPase H+ transporting V0 subunit a4)
- ATP6V0C (ATPase H+ transporting V0 subunit c)
- ATP6V1A (ATPase H+ transporting V1 subunit A)
- ATP6V1C1 (ATPase H+ transporting V1 subunit C1)
- ATP6V1D (ATPase H+ transporting V1 subunit D)
- ATP6V1G1 (ATPase H+ transporting V1 subunit G1)
- ATP6V1G3 (ATPase H+ transporting V1 subunit G3)
- ATP6V1H (ATPase H+ transporting V1 subunit H)
